Electrocorundum
Homo sapiens, DSigDB

Evidence: text mining of abstracts

Genes named with it (22):
- DSC2 (desmocollin 2): PMID 23682354, 20617270, 22085223, 20415443, 24004088, 20101458
- CFB (complement factor B): PMID 24905077, 21456280, 24513642, 23497215, 24887121, 24934862
- ALB (albumin): PMID 21824000, 22492687, 24186151, 21221728, 23290920, 22872664
- ISYNA1 (inositol-3-phosphate synthase 1): PMID 22109367, 21055437, 23032240, 20230965, 19903729, 22800701
- CYLD (CYLD lysine 63 deubiquitinase): PMID 22400214, 20456934, 21422670, 22307412, 21778601, 21732429
- KRT6B (keratin 6B): PMID 23787972, 21889633, 20598339, 23287694, 21565310, 22344557
- LDHA (lactate dehydrogenase A): PMID 21092620, 21234322, 23454308, 24863289, 21128485, 21514653
- BBS9 (Bardet-Biedl syndrome 9): PMID 24521917, 21268254, 21925476, 21726748, 23200381, 24783511
- PLXNA3 (plexin A3): PMID 22161920, 22047220, 22644564, 20629337, 20932723, 22652811
- RHO (rhodopsin): PMID 20924302, 21559128, 23366506, 22734790, 21996906, 20163174
- GTF2A1L (general transcription factor IIA subunit 1 like): PMID 22480193, 25045321, 24245169, 22103144, 22121637, 22505067
- DNER (delta/notch like EGF repeat containing): PMID 20465228, 24369903, 25084582, 21461702, 20471415, 23646792
- CAD (carbamoyl-phosphate synthetase 2, aspartate transcarbamylase, and dihydroorotase): PMID 20354231, 22371840, 19966039, 23807311, 21564120, 21198773
- PLXNA2 (plexin A2): PMID 23224153, 23202062, 21559128, 21991552, 21996906
- SARS2 (seryl-tRNA synthetase 2, mitochondrial): PMID 21716375, 21946698, 22747443, 21128430, 21105405, 22354094
- PR@: PMID 23903115, 22151965, 24571078, 23240429, 24655831
- KRIT1 (KRIT1 ankyrin repeat containing): PMID 22371840, 19966039, 23807311, 21564120, 21198773, 22372838
- HBB (hemoglobin subunit beta): PMID 21571966, 21765493, 24268769, 22628338, 23279758, 23810218
- MAS1 (MAS1 proto-oncogene, G protein-coupled receptor): PMID 24076570, 20542414, 20552992, 23340827, 22755010, 22245610
- NR4A3 (nuclear receptor subfamily 4 group A member 3): PMID 23726707, 21813233, 21520823, 24117025, 23298740
- TBX1 (T-box transcription factor 1): PMID 22781743, 20617270, 24666320, 22103194, 24311980, 20141211
- LYZ (lysozyme): PMID 21039193, 20810631, 23875793, 21963406, 23202243, 23164944
